Organism: Canis lupus familiaris
Source: Gene Ontology annotations
Aspect: biological process
Evidence codes: IEA electronic annotation

Genes annotated directly (2):
- PHACTR4 (phosphatase and actin regulator 4): involved in, IEA
- SOX11 (SRY-box transcription factor 11): involved in, IEA

GO term: closure of optic fissure
The closure of the temporary ventral gap in the optic cup that contributes to its shaping.
Identifier: GO:0061386
Parent terms: is a morphogenesis of an epithelial sheet; part of optic cup morphogenesis involved in camera-type eye development
